Organism: Xenopus laevis
Source: Alliance of Genome Resources disease annotations
Evidence codes: IEA electronic annotation

Associated genes (1):
- ap4s1.L (adaptor related protein complex 4, sigma 1 subunit L homeolog): implicated via orthology, IEA based on AP4S1 (Hsa)

Disease: hereditary spastic paraplegia 52
A hereditary spastic paraplegia that has material basis in mutation in the AP4S1 gene on chromosome 14q12.
Identifier: DOID:0110804
Synonyms: autosomal recessive spastic paraplegia 52; Cerebral Palsy, Spastic Quadriplegic, 6; CPSQ6; SPG52
Parent terms: is a autosomal recessive disease; is a spastic quadriplegic cerebral palsy; is a hereditary spastic paraplegia
